STRN (Homo sapiens): relations recorded in curated interaction databases

STRN interacts with AHNAK (IntAct/BioGRID) [PMID 26496610]; APC (BioGRID) [PMID 18502210]; ATF7IP (BIND/HPRD) [PMID 15231748]; ATG16L1 (BioGRID) [PMID 30196744]; BAG2 (IntAct/BioGRID) [PMID 26496610]; BRCA1 (BioGRID) [PMID 22990118]; CALD1 (BioGRID) [PMID 35271311]; CALM1 (HPRD) [PMID 8769426]; CALM2 (HPRD) [PMID 8769426]; CALM3 (HPRD) [PMID 8769426]; CAMK2B (IntAct/BioGRID) [PMID 32707033, 33961781]; CAMK2G (IntAct/BioGRID) [PMID 32707033]; CAPZB (BioGRID) [PMID 35271311]; CAV1 (HPRD) [PMID 11707266]; CCHCR1 (IntAct/BioGRID) [PMID 27173435]; CCT2 (IntAct/BioGRID) [PMID 18782753, 24366813, 26496610]; CCT3 (IntAct/BioGRID) [PMID 18782753, 24366813, 26496610]; CCT4 (IntAct/BioGRID) [PMID 18782753, 24366813, 26496610]; CCT5 (IntAct/BioGRID) [PMID 18782753, 24366813, 26496610]; CCT6A (IntAct/BioGRID) [PMID 18782753, 24366813, 26496610]; CCT6B (BioGRID) [PMID 18782753]; CCT7 (IntAct/BioGRID) [PMID 18782753, 24366813, 26496610]; CCT8 (IntAct/BioGRID) [PMID 18782753, 24366813, 26496610]; CFTR (IntAct) [PMID 36012204]; CPSF6 (BioGRID) [PMID 22939629].
STRN interacts with CSNK2A1 (BioGRID) [PMID 35271311]; CTTN (BioGRID) [PMID 35271311]; CTTNBP2 (IntAct/BioGRID) [PMID 18782753, 24366813, 33961781]; CTTNBP2NL (IntAct/BioGRID) [PMID 18782753, 24255178, 24366813, 26344197, 26496610, 33961781]; CUL4A (BioGRID) [PMID 32235678]; DDX1 (BioGRID) [PMID 22939629]; DISC1 (IntAct) [PMID 31413325]; DVL2 (BioGRID) [PMID 36398662]; DYNC1H1 (BioGRID) [PMID 22939629]; DYNLL1 (IntAct/BioGRID) [PMID 20360068, 26496610, 33961781, 35271311]; DYNLL2 (BioGRID) [PMID 33961781, 35271311]; ECT2 (BioGRID) [PMID 22990118]; EEF1E1 (IntAct/BioGRID) [PMID 26496610]; EIF2S1 (BioGRID) [PMID 22939629]; ELAVL1 (BioGRID) [PMID 19322201]; ENDOD1 (BioGRID) [PMID 33961781]; EP300 (BioGRID) [PMID 30110629]; ESR1 (IntAct/BioGRID/HPRD) [PMID 15569929, 31527615]; ESR2 (BioGRID) [PMID 29509190]; EXOC1 (IntAct/BioGRID) [PMID 28514442]; FGFR1OP2 (IntAct/BioGRID) [PMID 18782753, 24255178, 24366813, 26496610, 33961781]; FILIP1 (BioGRID) [PMID 33961781]; FLII (BioGRID) [PMID 33961781]; GIPC1 (IntAct/BioGRID) [PMID 29467281]; GNAI1 (HPRD) [PMID 15569929].
STRN interacts with GOLGA1 (BioGRID) [PMID 34079125]; GOLGA2 (IntAct/BioGRID) [PMID 29568061, 34079125]; GOLGA5 (IntAct/BioGRID) [PMID 27173435]; GOLGA6A (BioGRID) [PMID 33961781]; GOLGA8G (BioGRID) [PMID 33961781]; HOOK3 (BioGRID) [PMID 28718761]; HSPB1 (IntAct/BioGRID) [PMID 26496610]; ISCA2 (BioGRID) [PMID 33961781]; KCNK3 (IntAct) [PMID 36012204]; LNX1 (BioGRID) [PMID 22889411]; LRRCC1 (IntAct/BioGRID) [PMID 28514442, 33961781]; LYPD3 (IntAct/BioGRID) [PMID 26186194, 28514442, 33961781]; MAP1S (BioGRID) [PMID 33961781]; MAP4K4 (IntAct/BioGRID) [PMID 26496610, 32640226, 33961781, 35271311]; MCC (IntAct/BioGRID) [PMID 17353931]; MINK1 (IntAct/BioGRID) [PMID 32640226, 32707033, 33961781]; MOB4 (IntAct/BioGRID) [PMID 18782753, 19156129, 24255178, 24366813, 26344197, 26496610 and 3 more]; NCKAP5L (IntAct/BioGRID) [PMID 27173435]; NHSL2 (IntAct/BioGRID) [PMID 28514442, 33961781]; NHSL3 (BioGRID) [PMID 33961781]; NR1H3 (IntAct/BioGRID) [PMID 26186194, 28514442]; NTRK1 (BioGRID) [PMID 25921289]; PAXIP1 (BioGRID) [PMID 22990118]; PCM1 (BioGRID) [PMID 33961781]; PCOLCE2 (BioGRID) [PMID 26186194].
STRN interacts with PDCD10 (IntAct/BioGRID) [PMID 18782753, 24366813, 26496610, 28514442, 32296183, 33961781]; PGAM5 (IntAct/BioGRID) [PMID 24366813]; PKN3 (IntAct/BioGRID) [PMID 27173435]; PLP1 (IntAct/BioGRID) [PMID 28514442]; PMF1 (BioGRID) [PMID 33961781]; PML (BioGRID) [PMID 34795231]; PPP2CA (IntAct/BioGRID/HPRD) [PMID 10681496, 18782753, 19156129, 26496610, 28330616, 33961781 and 2 more]; PPP2CB (IntAct/BioGRID) [PMID 18782753, 19156129, 26186194, 26496610, 28514442, 33961781 and 1 more]; PPP2R1A (IntAct/BioGRID/HPRD) [PMID 17540176, 18782753, 19156129, 23443559, 24255178, 26496610 and 4 more]; PPP2R1B (IntAct/BioGRID/HPRD) [PMID 17540176, 18782753, 24366813, 26496610, 33961781]; PPP2R2C (BioGRID) [PMID 26186194]; PRDM14 (IntAct/BioGRID) [PMID 28514442, 33961781]; PRNP (BioGRID) [PMID 36543142]; PRPF19 (IntAct/BioGRID) [PMID 28514442, 33961781]; PSMA5 (BioGRID) [PMID 34831298]; PSMC5 (IntAct/BioGRID) [PMID 28514442, 33961781]; PSMD3 (BioGRID) [PMID 35831314]; RABEP2 (BioGRID) [PMID 33961781]; RABGAP1L (IntAct/BioGRID) [PMID 27173435]; RASSF3 (IntAct/BioGRID) [PMID 24366813]; RET (BioGRID) [PMID 33961781]; RICTOR (BioGRID) [PMID 35973513]; RINT1 (IntAct/BioGRID) [PMID 25416956]; RMDN3 (BioGRID) [PMID 32877691]; RTN4 (BioGRID) [PMID 35271311].
STRN interacts with SCHIP1 (IntAct) [PMID 20195357]; SF3B5 (BioGRID) [PMID 22939629]; SIKE1 (IntAct/BioGRID) [PMID 18782753, 24255178, 24366813, 26496610, 33961781]; SLC43A3 (IntAct/BioGRID) [PMID 26496610]; SLMAP (IntAct/BioGRID) [PMID 18782753, 24255178, 24366813, 26344197, 26496610, 33961781]; SMAD4 (BioGRID) [PMID 31932471]; SNX24 (IntAct/BioGRID) [PMID 28514442, 33961781]; SPINK2 (IntAct/BioGRID) [PMID 28514442, 33961781]; SSUH2 (BioGRID) [PMID 33961781]; STK24 (IntAct/BioGRID) [PMID 17353931, 18782753, 23455922, 24255178, 26496610, 32707033 and 2 more]; STK25 (IntAct/BioGRID) [PMID 18782753, 23455922, 26186194, 28514442, 32707033, 33961781 and 1 more]; STK26 (IntAct/BioGRID) [PMID 18782753, 23455922, 24366813, 26496610, 32707033, 33961781 and 1 more]; STK3 (IntAct/BioGRID) [PMID 24255178, 32707033]; STK4 (IntAct/BioGRID) [PMID 24255178, 24366813, 35271311]; STRIP1 (IntAct/BioGRID) [PMID 18782753, 24255178, 24366813, 26496610, 33961781]; STRIP2 (IntAct/BioGRID) [PMID 18782753, 24366813, 26496610, 33961781]; STRN3 (IntAct/BioGRID) [PMID 18782753, 22939629, 24255178, 24366813, 26496610, 33961781 and 1 more]; STRN4 (IntAct/BioGRID) [PMID 18782753, 24255178, 24366813, 26496610, 33961781]; TAF1 (BIND) [PMID 12808131]; TCP1 (IntAct/BioGRID) [PMID 18782753, 24366813, 26496610]; TFIP11 (IntAct/BioGRID) [PMID 25416956]; TFPT (IntAct/BioGRID) [PMID 27173435]; TJP1 (BioGRID) [PMID 18502210]; TMOD1 (BioGRID) [PMID 34079125]; TNFRSF1A (IntAct/BioGRID) [PMID 28514442, 33961781].
STRN interacts with TNIK (IntAct/BioGRID) [PMID 32640226, 32707033]; TNKS2 (IntAct) [PMID 22153077]; TRAF3IP3 (IntAct/BioGRID) [PMID 18782753, 28514442, 33961781]; TRIM67 (BioGRID) [PMID 36215168]; TUFT1 (IntAct/BioGRID) [PMID 27173435]; TULP3 (BioGRID) [PMID 33187986]; USP15 (BioGRID) [PMID 29299163]; VIRMA (BioGRID) [PMID 29507755]; YEATS4 (IntAct/BioGRID) [PMID 27173435]; ZNF331 (IntAct/BioGRID) [PMID 28514442]; ZNF550 (IntAct/BioGRID) [PMID 28514442, 33961781]; ZRANB1 (IntAct/BioGRID) [PMID 19615732, 23277359, 33853758, 35944360].
STRN is in a complex with MOB4 (CORUM) [PMID 18782753]; PPP2CA (CORUM) [PMID 10681496, 18782753]; PPP2R1A (CORUM) [PMID 10681496, 18782753].